Organism: Homo sapiens
Source: Harmonizome dataset CCLE Cell Line Gene Expression Profiles
Set type: cell line
Association: gene-cell line associations by differential expression of gene across cell lines
Measurement: gene expression by microarray

High expression (497):
CCL24, ERICH4, GMNC, SEC16B, SMIM2-AS1, LINC00324, DPEP1, KCNQ1, INTS6-AS1, TIPARP-AS1, LOC730102, MTRF1, PMFBP1, VWA8, DGKH, RIPK3, TM9SF2, DNPEP, WBP4, OVGP1, PROSER1, TSC22D1, ARSD, COX4I1, SUGT1,
UTP14C, B3GNT8, LRP4, COG6, WNK2, MEP1A, LRRC36, SOX14, RNF32, ENGASE, HOTTIP, NAT8B, CRYL1, ADCK5, FBXL6, MRPL57, ALG5, LACC1, ERN2, POF1B, WASHC3, DNAJC3-DT, HSD11B2, MUC13, SERP2,
DNAJC15, GCM1, HMGCS2, AKAP11, FBXL8, SEMG1, GUCA2A, EFNA3, NOX1, MRPS31, FCSK, TSC22D1-AS1, MPHOSPH8, DIS3, SLC25A15, UBAC2, IFT172, SLC5A1, KLC4, LMF1, ABHD13, NR1I2, LRRC19, EXOSC8, USPL1,
STARD13, ABRA, UCHL3, PSMG1, CES2, NHLRC3, CLDN2, ATP2C2, LINC01558, SESN1, ZDHHC20, EFNA4, RNF6, ARSL, LOC400099, DECR2, CLRN3, SAP18, IGSF22, EPHB2, GRTP1, USP7, NEK3, SMOC2, IYD,
WWP2, CYP39A1, LOC93432, ETS2, ANKRD40CL, VPS36, TBX10, ANKS4B, CST4, HOXA11-AS, CST1, RAB20, BTNL8, IFT88, FBXL3, THRA, USH1C, C3orf85, NAA16, ZNF511, XPNPEP2, NAXD, MIPEP, C2, TST,
TLDC2, FBXO31, INTS6, CCDC170, CHP2, MLXIPL, GFPT1, PNLIPRP2, MICU2, MUC17, MYO1A, CEL, ILDR1, GIPC2, CDH17, SOWAHA, PPP1R12B, SLC52A2, CXorf38, CDX1, XPO4, LRRC66, H2AJ, CERS6, VIL1,
CRLS1, DEFA6, SMIM26, FAM234A, RNF43, TRIM13, PLEKHB1, PYGB, FAAH, LAD1, LRRC58, PDSS1, EHHADH, LECT2, SAXO5, ADH6, C9orf57, EEF1AKMT1, UPK1A, HSD3B1, HSDL2, ZDHHC9, PCDH20, AKR1C4, ABCC6,
SUPT20H, ENTPD6, WFDC10A, TPRN, SPATA13, FZD10, DEFA5, NKD1, ACSL6, DKK4, RALGAPA2, UBAC2-AS1, TM4SF20, CFDP1, SUCLG1, MTRES1, TMEM176A, BCL2L15, VAV3, HAO2, TNNC2, EPHB3, PRAP1, RRBP1, BDH1,
PDPK1, PLA2G4F, ACTL10, KIF16B, UFM1, MOGAT3, ACVR1B, TXLNG, IGIP, FREM1, MLYCD, TMC7, OTC, GPX2, CTBP2, GPR35, ZKSCAN1, KBTBD7, LOC113230, PSMA5, TGM3, MAVS, ELF1, HDHD3, ANO9,
FUT6, TMEM74B, OSBPL7, STYXL2, CFTR, PPP1R1B, TMTC4, TDRD3, GLOD5, FUT3, PSME3IP1, MEP1B, USP6NL, CCR6, UFC1, GSS, ABHD12B, TBC1D4, SERPINA7, C8G, LY6G6D, SLC39A5, PRUNE1, ETV7, SLX4IP,
ACSL5, GPR15LG, ZMYM5, ACVRL1, KCNJ10, NUDT12, SGK2, GSDMB, MTMR11, TASP1, SP5, CST3, ADCK1, UQCRC2, TMEM176B, DENND4C, HSPH1, XKRX, CKAP2, NOSTRIN, ADD3, ZFAND2B, VDR, RNF128, WDR5B,
SAMD5, CIAO2B, BTNL3, SIAE, ITPR2, FAM3D, ST6GALNAC1, SLC15A1, SPIRE2, KRT23, LAMP1, COX5A, DCTN5, ASCL2, CLCN2, PDXDC1, PLEKHA6, GPR155, AKAP1, TMEM186, C1orf21, C5orf63, MLKL, PIWIL2, TOX3,
STK38L, DNAJA2, KLK4, ZMYND15, B3GAT1-DT, ARMC2, MSRB1, GFUS, ACSS1, UNC5CL, AIFM3, CANT1, CCSER2, TMEM45B, STRN, SLC17A4, NUP43, IDH2, TPP2, SURF6, LY75, LOC441179, LNX1, REEP6, LEAP2,
TMEM132C, NAT2, MYO7B, ATP6V0D1, HNF4G, EPS8L3, FAM8A1, ATP5PB, RFXAP, AQP5, CUL4A, AXIN2, ACADS, TRAF5, GRM8, ALDH2, ARGLU1, PLA2G12B, RBP2, CDHR5, TMEM187, PRSS8, COMMD6, CYP27A1, FLJ37035,
PAQR4, CLN3, PPP1R14D, ALG1, CYP2B6, YWHAB, SHROOM1, LMO7, KHK, FAHD1, FERMT1, KAT14, TM4SF5, FOXP4, MED13, AAA1, GPD1, PSMF1, RAB25, IL22RA1, MAPKAPK5-AS1, MLEC, TSIX, TMEM92, TMT1B,
IDH3B, ACAD9, SPRYD7, ALDH4A1, LOC100505782, EVX1, APOBEC1, TIMM10B, ASB4, BORA, GMDS, FCGRT, DNAJA3, SPINK1, DGAT1, STK24, ATP7B, MAP3K20-AS1, CLDN15, MKKS, RFC3, MED14, GFM1, FGFR4, CYP2J2,
DSG3, GK5, MANSC1, SPINK4, KLHL34, MYH7B, IL17RE, PPA1, NTHL1, NPNT, CLYBL, RET, CACNA1D, GLCE, NDRG2, OTULINL, FRAT2, DUSP23, CTPS2, ABHD16A, CDK10, BIVM, VSNL1, TRAPPC2, KLK1,
SKA3, MAP2K6, SLC68A1, ACSM3, MRPL35, PBLD, ZNRF3, TRABD2A, TM9SF3, TESC, PLCH1, GUCY2C, NOTUM, RAB40C, ZNF213, SUGT1P3, PTPRO, UPK3A, PCNA, MCRIP2, BICDL2, SCML1, MRRF, CAB39L, CALML4,
COG7, ABO, AKR7A3, STAP2, OSBPL2, LGR6, HOXA13, PIGU, ACSS2, DGAT2, IHH, MT3, DPP3, OXR1, SLC5A9, CHMP4B, KIZ, GJB2, PMM2, PIGZ, MAD1L1, PIK3C2B, MTM1, HIBCH, SUOX,
MUC3A, CRB2, ZNF263, TMEM51-AS1, DOK4, DEPDC7, ATOH1, PHACTR2, MPLKIP, SLC12A2, UTP14A, METTL26, NMNAT3, APOB, LOC100130111, PHGR1, TMPRSS2, AK9, GAD1, PPFIBP2, SLC52A3, RIN2

Low expression (226):
CEP70, CFL2, PLD6, CGRRF1, CHST12, RNF4, HEXA, HACE1, MARK4, KLC2, CSNK1G1, NAT14, SACS, RPS6KC1, ATF5, LOC100130964, KPNA5, CLIC4, LMAN1, PAX9, APCS, PIAS2, IKBIP, RDX, PKN1,
PFN2, PPFIA4, AGER, OSBPL9, SEMA4C, FRS2, LYG1, DENND5A, SERTAD3, NPAS3, FAM193A, TUT4, ZNF579, SKIDA1, PGLYRP4, PABPC4, CBX6, TTLL13, ING2, PRRT3, BTF3L4, SNAPC1, OTX2-AS1, TSPYL3, FAM107B,
DNAJC18, HES7, MAPK10, ENO2, WDR19, ATP6V0A4, RNF217-AS1, CAHM, BAG2, GPN3, LOC284561, TIMM22, KCNN2, IGKV4-1, SECISBP2L, ZSCAN23, IL22, ALPK2, MYO5A, ATXN2, PHF1, TWSG1, HMGN3, FER, PRR3,
SNX24, GFAP, LINC00339, KLRC3, NKX3-2, TMEM52B, SNAP47, CPLANE1, LOC642852, GHRH, LOC340017, DNAL1, TMEM67, IFT22, INHBA, LURAP1, GALR1, SCRN1, RASGEF1C, MAPK12, ARFGAP3, LINC00862, RRAS2, PIK3R6, FSHB,
DNAJC6, CRYGC, SGSM2, PALS2, RLF, RING1, LOC100507277, SUPT3H, ZSCAN21, LOC100506844, SLC35E3, EDA2R, STRN3, SGCE, CNTNAP5, SIN3B, PGBD1, SNX6, TCTN2, TMEM64, LINC00470, CACNA1S, CEP89, FAM216A, AP1M1,
ADAM5, PPP1R12C, USF2, HLX, IGHV3-23, ZNF544, FBXO24, WDPCP, THBS2, PNMA1, RHOXF1, SPMAP1, ESRRG, MIR1915HG, MAD2L2, CHSY1, SOAT1, TMEM237, ZNF805, SPACA7, NCDN, NKIRAS1, KLHL5, HHIPL2, ENTREP3,
ZNF555, MYOCD, UROD, RERGL, ZSWIM8, TRPC5, RGS1, SPECC1L, PDE6G, EYA1, HBD, NAP1L1, FCHSD2, LIN37, TAS2R14, GNAS, EFHB, NUDT6, IGLV3-19, MYH10, SLC9A7, VMA21, NEXMIF, WDR86, ZNF581,
OSCP1, GRM2, CT62, SLC25A17, RAB12, SSC4D, FLJ40288, MAPK6, SGPP1, RHBDD3, MNAT1, HTR7P1, ST3GAL5, LGALS1, FBXL2, ATG14, MST1L, ANKRD2, P2RX3, PPP1R12A, ZNF540, TTC5, HSPA4L, PCNX1, OAZ2,
WDR54, ZNF584, SNTA1, JADE1, MAP1LC3C, VAPA, ZDHHC18, NEK1, PRKAB2, NEK9, ZNF609, WNK1, RNF180, COL24A1, VPS18, ADAM32, SEC22C, PANX2, MAP7D1, LOC100506271, HNRNPL, UBE2QL1, TTLL7, FAIM, TBCB,
FXYD6

Set: SW403
